Gene list: BELLS PALSY
Species: Homo sapiens
Database: Enrichr library GWAS Catalog 2025
Set type: genes mapped to variants associated with a trait
Resource: https://www.ebi.ac.uk/gwas

Genes (24):
- MGST1 (microsomal glutathione S-transferase 1)
- MUCL3 (mucin like 3)
- ROBO2 (roundabout guidance receptor 2)
- LUZP1 (leucine zipper protein 1)
- HTATIP2 (HIV-1 Tat interactive protein 2)
- LIME1 (Lck interacting transmembrane adaptor 1)
- DNAH8 (dynein axonemal heavy chain 8)
- NTNG2 (netrin G2)
- KCNMA1 (potassium calcium-activated channel subfamily M alpha 1)
- DOK1 (docking protein 1)
- FNDC3B (fibronectin type III domain containing 3B)
- DISC1 (DISC1 scaffold protein)
- PATJ (PATJ crumbs cell polarity complex component)
- FARP1 (FERM, ARH/RhoGEF and pleckstrin domain protein 1)
- RARB (retinoic acid receptor beta)
- STAMBP (STAM binding protein)
- MAGED1 (MAGE family member D1)
- TAF4B (TATA-box binding protein associated factor 4b)
- C4BPA (complement component 4 binding protein alpha)
- SLC41A3 (solute carrier family 41 member 3)
- ERBB4 (erb-b2 receptor tyrosine kinase 4)
- TTC23 (tetratricopeptide repeat domain 23)
- MORN4 (MORN repeat containing 4)
- EYA1 (EYA transcriptional coactivator and phosphatase 1)
